GO term: Derlin-1-VIMP complex
Species: Sus scrofa
Database: Gene Ontology annotations
Description: A protein complex containing, in mammals, Derlin-1 and VCP-interacting membrane protein (VIMP). The complex links the p97/VCP-containing ATPase complex with Derlin-1 during translocation of protein substrates from the endoplasmic reticulum to the cytosol for degradation by the cytosolic proteasome.
Identifier: GO:0036502
Synonyms: Derlin-1/VIMP complex
Parent terms: is a membrane protein complex; is a endoplasmic reticulum protein-containing complex; part of endoplasmic reticulum membrane
Aspect: cellular component
Evidence codes: IBA biological aspect of ancestor; IEA electronic annotation

Genes annotated directly (1):
- SELENOS (selenoprotein S): part of, IBA; IEA
